Gene list: RpS14b
Species: Drosophila melanogaster
Database: FlyEnrichr library GO Biological Process 2018
Set type: genes annotated to a Gene Ontology biological process

Genes (83):
- ArgRS-m (Arginyl-tRNA synthetase, mitochondrial)
- bonsai (bonsai)
- CG11726 (uncharacterized protein)
- CG13364 (uncharacterized protein)
- CG2017 (uncharacterized protein)
- CG31156 (uncharacterized protein)
- CG4679 (uncharacterized protein)
- CG4849 (uncharacterized protein)
- Dgp-1 (Dgp-1)
- eEF1alpha1 (eukaryotic translation elongation factor 1 alpha 1)
- eEF1alpha2 (eukaryotic translation elongation factor 1 alpha 2)
- eEF1beta (eukaryotic translation elongation factor 1 beta)
- eEF1delta (eukaryotic translation elongation factor 1 delta)
- eEF2 (eukaryotic translation elongation factor 2)
- eIF1A (eukaryotic translation initiation factor 1A)
- eIF3m (eukaryotic translation initiation factor 3 subunit m)
- eIF4B (eukaryotic translation initiation factor 4B)
- eIF4G1 (eukaryotic translation initiation factor 4G1)
- HBS1 (HBS1)
- HisRS (Histidyl-tRNA synthetase)
- IleRS-m (Isoleucyl-tRNA synthetase, mitochondrial)
- Lis-1 (Lissencephaly-1)
- mEFTs (mitochondrial translation elongation factor Ts)
- MetRS (Methionyl-tRNA synthetase)
- mIF2 (mitochondrial translation initiation factor 2)
- mRF1 (mitochondrial translation release factor 1)
- mRpL22 (mitochondrial ribosomal protein L22)
- mRpL23 (mitochondrial ribosomal protein L23)
- mRpL24 (mitochondrial ribosomal protein L24)
- mRpL27 (mitochondrial ribosomal protein L27)
- mRpL28 (mitochondrial ribosomal protein L28)
- mRpL30 (mitochondrial ribosomal protein L30)
- mRpL32 (mitochondrial ribosomal protein L32)
- mRpS14 (mitochondrial ribosomal protein S14)
- mRpS16 (mitochondrial ribosomal protein S16)
- mRpS17 (mitochondrial ribosomal protein S17)
- mRpS18A (mitochondrial ribosomal protein S18A)
- mRpS18B (mitochondrial ribosomal protein S18B)
- mRpS18C (mitochondrial ribosomal protein S18C)
- mRpS2 (mitochondrial ribosomal protein S2)
- mRpS5 (mitochondrial ribosomal protein S5)
- mRpS6 (mitochondrial ribosomal protein S6)
- mRpS7 (mitochondrial ribosomal protein S7)
- mRpS9 (mitochondrial ribosomal protein S9)
- mRRF2 (mitochondrial ribosome recycling factor 2)
- mTerf3 (mitochondrial transcription termination factor 3)
- NHP2 (NHP2)
- pix (pixie)
- RpL10 (Ribosomal protein L10)
- RpL11 (Ribosomal protein L11)
- RpL12 (Ribosomal protein L12)
- RpL13 (Ribosomal protein L13)
- RpL22-like (Ribosomal protein L22-like)
- RpL23A (Ribosomal protein L23A)
- RpL34a (Ribosomal protein L34a)
- RpL34b (Ribosomal protein L34b)
- RpL35A (Ribosomal protein L35A)
- RpL36A (Ribosomal protein L36A)
- RpL7-like (Ribosomal protein L7-like)
- RpL7A (Ribosomal protein L7A)
- RpS15Aa (Ribosomal protein S15Aa)
- RpS15Ab (Ribosomal protein S15Ab)
- RpS19a (Ribosomal protein S19a)
- RpS19b (Ribosomal protein S19b)
- RpS2 (Ribosomal protein S2)
- RpS27A (Ribosomal protein S27A)
- RpS28-like (Ribosomal protein S28-like)
- RpS28a (Ribosomal protein S28a)
- RpS28b (Ribosomal protein S28b)
- RpS3 (Ribosomal protein S3)
- RpS3A (Ribosomal protein S3A)
- RpS4 (Ribosomal protein S4)
- RpS5a (Ribosomal protein S5a)
- RpS5b (Ribosomal protein S5b)
- RpS6 (Ribosomal protein S6)
- RpS7 (Ribosomal protein S7)
- RpS8 (Ribosomal protein S8)
- RpS9 (Ribosomal protein S9)
- ThrRS (Threonyl-tRNA synthetase)
- tko (technical knockout)
- Trm7-34 (tRNA methyltransferase 7-34)
- TyrRS (Tyrosyl-tRNA synthetase)
- ValRS (Valyl-tRNA synthetase)
